increased level of histone H3 in cell
Schizosaccharomyces pombe, PomBase single-locus phenotype annotations

A cell phenotype observed in the vegetative growth phase of the life cycle in which the amount of histone H3 measured in the cell is higher than normal.

Identifier: FYPO:0008390
Parent terms: is a increased protein level during vegetative growth

Genes whose perturbation gives this phenotype (1):
- SPOM_SPAC1071.09C (putative DNAJC9 family protein): djc9delta (deletion, Western blot assay) PMID:39878217
